Organism: Homo sapiens
Source: Enrichr library Rummagene kinases
Set type: gene sets mined from supplementary tables of open-access papers
Resource: https://rummagene.com/

Genes (57):
ABL1, ACVR1B, AFF4, AP1G1, AP2B1, ATF2, AXIN1, CCNT1, CLINT1, CREB1, CSNK2A1, CSNK2A2, CSNK2A3, CTNNB1, DYRK1A, EP300, GSK3B, GTF2A1, JMY, MAPK14, MDM2, NCOA2, NCOA3, NCOR1, NUP153,
OGT, OXSR1, PIAS1, PUM1, RABGEF1, RELA, RNF111, SIN3A, SIRT1, SKIL, SLC12A6, SMAD1, SMAD2, SMAD4, SMURF1, SREBF2, SUFU, SYNRG, TAF1, TAF1L, TAF5L, TRAF6, TRIM33, TRRAP, UBC,
UBQLN2, UBQLN4, USP22, USP7, USP9X, XPO7, ZRANB1

Gene list: PMC6815046-13073 2019 678 MOESM3 ESM.xlsx-DYRK1A-Unnamed 0 DYRK1A
Study: PMC6815046
